Organism: Homo sapiens
Source: Gene Ontology annotations
Aspect: molecular function
Evidence codes: IBA biological aspect of ancestor; IDA direct assay; IEA electronic annotation; ISS sequence or structural similarity; TAS traceable author statement

Genes annotated directly (3):
- NUDT2 (nudix hydrolase 2): enables, TAS; IEA; ISS; IBA; 1 more
- GARS1 (glycyl-tRNA synthetase 1): enables, IDA PMID:19710017
- ENPP3 (ectonucleotide pyrophosphatase/phosphodiesterase 3): enables, IDA (has input P(1),P(3)-bis(5'-adenosyl) triphosphate(4-); has input P(1),P(4)-bis(5'-guanosyl) tetraphosphate(4-)) PMID:12846830; IEA

GO term: bis(5'-nucleosyl)-tetraphosphatase (asymmetrical) activity
Catalysis of the reaction: P(1),P(4)-bis(5'-nucleosyl)tetraphosphate + H2O = NTP + NMP. Acts on bis(5'-guanosyl)-, bis(5'-xanthosyl)-, bis(5'-adenosyl)- and bis(5'-uridyl)-tetraphosphate.
Identifier: GO:0004081
Parent terms: is a bis(5'-nucleosyl)-tetraphosphatase activity
